stem cell population maintenance
Homo sapiens, Gene Ontology annotations

The process by which an organism or tissue maintains a population of stem cells of a single type. This can be achieved by a number of mechanisms: stem cell asymmetric division maintains stem cell numbers; stem cell symmetric division increases them; maintenance of a stem cell niche maintains the conditions for commitment to the stem cell fate for some types of stem cell; stem cells may arise de novo from other cell types.

Identifier: GO:0019827
Parent terms: is a multicellular organismal process; is a maintenance of cell number
Child terms with annotated genes: germ-line stem cell population maintenance (3); somatic stem cell population maintenance (14); neuronal stem cell population maintenance (12)
Aspect: biological process
Evidence codes: IBA biological aspect of ancestor; IDA direct assay; IEA electronic annotation; IEP expression pattern; IMP mutant phenotype; ISS sequence or structural similarity; TAS traceable author statement

Genes annotated directly (15):
- BSX (brain specific homeobox): involved in, IBA
- CTNNB1 (catenin beta 1): involved in, TAS PMID:22723415
- CTR9 (CTR9 component of Paf1/RNA polymerase II complex): involved in, IDA PMID:19345177; IEA
- ESRRB (estrogen related receptor beta): involved in, IDA PMID:25522312
- FZD7 (frizzled class receptor 7): involved in, IMP PMID:18681827
- GNL3 (G protein nucleolar 3): involved in, IMP PMID:25522312
- KIT (KIT proto-oncogene, receptor tyrosine kinase): involved in, TAS PMID:21057534
- LEO1 (LEO1 component of Paf1/RNA polymerase II complex): involved in, IDA PMID:19345177; IEA
- LIN28A (lin-28 RNA binding posttranscriptional regulator A): involved in, IMP PMID:19703396
- LINC-ROR (long independently transcribed non-coding RNA, regulator of reprogramming): involved in, IMP PMID:23541921
- NANOG (Nanog homeobox): involved in, IEP PMID:15108323; ISS; IBA
- NANOGP1 (Nanog homeobox pseudogene 1): involved in, IBA
- NANOGP8 (Nanog homeobox retrogene P8): involved in, IBA
- RTF1 (RTF1 homolog, Paf1/RNA polymerase II complex component): involved in, IDA PMID:19345177; IEA
- TUT4 (terminal uridylyl transferase 4): involved in, IMP PMID:19703396

Genes annotated directly: involved in, ISS (4):
- C0HMG9
- ZNF358 (zinc finger protein 358)
- METTL3 (methyltransferase 3, N6-adenosine-methyltransferase complex catalytic subunit)
- TET1 (tet methylcytosine dioxygenase 1)

Genes annotated directly: involved in, ISS; IEA (8):
- CDC73 (cell division cycle 73)
- DIS3L2 (DIS3 like 3'-5' exoribonuclease 2)
- KLF4 (KLF transcription factor 4)
- METTL14 (methyltransferase 14, N6-adenosine-methyltransferase non-catalytic subunit)
- MTF2 (metal response element binding transcription factor 2)
- PADI4 (peptidyl arginine deiminase 4)
- SETD6 (SET domain containing 6, protein lysine methyltransferase)
- TCF15 (transcription factor 15)

Genes annotated directly: involved in, IEA (4):
PHF19, ZIC3, PAF1, ASCL2

Further genes annotated to more specific terms (23):
- CDH2 (cadherin 2)
- DLL1 (delta like canonical Notch ligand 1)
- HES1 (hes family bHLH transcription factor 1)
- HES5 (hes family bHLH transcription factor 5)
- JAG1 (jagged canonical Notch ligand 1)
- LIG4 (DNA ligase 4)
- MMP24 (matrix metallopeptidase 24)
- NANOS2 (nanos C2HC-type zinc finger 2)
- NOG (noggin)
- NOTCH1 (notch receptor 1)
- NR5A2 (nuclear receptor subfamily 5 group A member 2)
- PIWIL2 (piwi like RNA-mediated gene silencing 2)
- POU5F1 (POU class 5 homeobox 1)
- PROX1 (prospero homeobox 1)
- REST (RE1 silencing transcription factor)
- SIX2 (SIX homeobox 2)
- SKI (SKI proto-oncogene)
- SOX2 (SRY-box transcription factor 2)
- SOX9 (SRY-box transcription factor 9)
- SRRT (serrate, RNA effector molecule)
- TBX1 (T-box transcription factor 1)
- YME1L1 (YME1 like 1 ATPase)
- ZFP36L2 (ZFP36 like 2 zinc finger CCCH-type)
